Organism: Bos taurus
Source: Gene Ontology annotations
Aspect: biological process
Evidence codes: IEA electronic annotation

Genes annotated directly (1):
- MTOR (mechanistic target of rapamycin kinase): involved in, IEA

GO term: regulation of locomotor rhythm
Any process that modulates the frequency, rate or extent of locomotor rhythm.
Identifier: GO:1904059
Parent terms: is a regulation of circadian rhythm; is a regulation of behavior
Regulates: regulates locomotor rhythm
